response to gamma radiation (GO:0010332)
Caenorhabditis elegans, WormEnrichr library GO Biological Process AutoRIF

Set type: genes linked to the term through PubMed papers that mention both

Genes (14):
acr-16, chk-1, daf-2, F46C5.9, fcd-2, gpc-1, hsr-9, jun-1, let-70, lig-4, parg-1, parg-2, wrn-1, ztf-8
